Organism: Mus musculus
Source: Enrichr library MGI Mammalian Phenotype Level 4 2024
Set type: genes associated with a phenotype
Resource: http://www.informatics.jax.org/

Genes (690):
Abcb11 Acox1 Acp2 Acsl3 Acss1 Actn4 Adam23 Adamtsl2 Adgrg6 Adk Aebp1 Ahr Aifm1 Ak7 Akt1 Alkbh1 Anapc7 Ank1 Ap1g1 Ap1m2 Ap3d1 Apc Apc2 Hap1 Apobec2
Aqp1 Aqp11 Aqp2 Aqp5 Arb2a Arhgap1 Arid1b Arid5b Arx Asah1 Ash1l Asl Asxl2 Atf4 Atm Atox1 Atp7a Atp7b Atp8a2 Atp8b1 Atrn Axin2 B4galt1 Bace1 Bag3
Bbs5 Bckdhb Bckdk Bcl2 Bcl6 Bdnf Bmal1 Bmi1 Bnip3l Brca1 Brd4 Brinp1 Bub1b C1galt1c1 Ca2 Cacna2d2 Cacnb4 Camsap2 Cant1 Canx Cap2 Cask Casr Cbs Cc2d2a
Ccnd1 Ccno Cd2ap Cdkn1c Cebpa Cep63 Cfap65 Cfl2 Cftr Cga Chaserr Chd2 Chd7 Chga Cisd2 Clcn1 Clcn3 Clcn7 Clcnka Cldn17 Cldn7 Clip2 Cnga2 Cnpy3 Col10a1
Col11a2 Col13a1 Col17a1 Colq Cpap Creb3l1 Crebbp Crhbp Crtap Csf1 Csf1r Csf2 Csgalnact1 Csmd3 Cth Ctsk Ctsl Cul4b Cux1 Cwc27 Cyp11a1 Cyp27b1 Cyp7a1 Dact3 Dazap1
Dbh Dbi Dchs1 Ddc Ddr1 Ddr2 Degs1 Dhcr24 Diaph1 Dio2 Dio3 Dip2a Dlg5 Dlk1 Dmbx1 Dmrta2 Dmtf1 Dnaaf2 Dnah5 Dnaja1 Dnajc11 Dnajc5 Dnm2 Dnmt1 Dnmt3a
Drc1 Drc2 Drd1 Drd2 Dscam Dsg3 Ebf2 Edaradd Edn2 Ednrb Egfr Egr1 Egr2 Ehmt1 Eif2ak3 Eif2ak4 Eif3c Eif4h Elavl2 Elp2 Enpp1 Epcam Eps15l1 Erbb3 Ercc1
Ercc2 Ercc4 Ercc5 Ercc6 ERVFRD-1 Ethe1 Ets1 Ewsr1 Ezr Trf Fam20c Fanca Fancb Fancd2 Fbn2 Fbxl12 Fbxo41 Fech Fermt1 Fes Fezf2 Fgf23 Fgf9 Fgfr2 Fig4
Fign Fkbp4 Flnb Fosl2 Foxa1 Foxb1 Foxf2 Foxj1 Foxl1 Foxn1 Foxn3 Foxp2 Foxp3 Fras1 Fryl Fto Fus Fut8 Fxr1 Fzd9 G6pc1 G6pc3 Gabrg2 Galnt3 Gars1
Gcg Gch1 Gdf6 Gfi1 Galt Ghr Ghrh Ghrhr Gja1 Gk Glis3 Gmnc Gnai2 Gnas GNAS-AS1 Gnpat Gnptab Gorasp2 Gpc3 Grhl1 Gria2 Grin1 Gtf2ird1 Gucy1b1 GULOP
Gusb H2ax H3-3A Hacd2 Hax1 Hba-x Helt Hey2 Hgs Hip1 HLA-DQB1 Hmga2 Hmgb1 Hmx2 Hmx3 Hnf1a Hnrnpu Hoxa13 Hoxa2 Hoxa5 Hoxb8 Hoxc9 Hs6st1 Hsd17b2 Hsd17b4
Hsd3b7 Hsf1 Htr2c Htra2 Hydin Id2 Id4 Idua Ifih1 Ift80 Ift88 Igf1 Igf1r Igf2 Igf2bp1 Ikbkg Il10 Il1rn Inpp4a Inpp5d Inppl1 INS Rif1 Insr Intu
Ip6k1 Iqsec2 Irf2bp2 Irs1 Irs4 Itga9 Itpa Itpkb Itsn1 Jam3 Jund Kalrn Kat6b Kcna2 Kcnj1 Kcnj10 Kdm3b Kdm6a Keap1 Kif26a Kit Kitl Kl Klhl40 Klk4
Mafa Kmt2a Kmt2c Kmt2e Kpna6 Krt4 Krt6a Lama2 Lamb2 Large1 Lats1 Lbr Ldb3 Lgi1 Lgi4 Lgr4 Lhx3 Lif Lig1 Lig4 Lmna Lmod3 Lpar1 Lrp6 Lrrc4b
Lrrc8a Ltbp3 Mad2l2 Maf1 Magi2 Maml1 Manf Gck Mapt Mark2 Mbd5 Mcoln1 Mdc1 Mecom Mecp2 Med1 Mefv Meg3 Met Mex3a Mex3c Mgp Mir127 Mir140 Mmp16
Mmp2 Mmut Mocos Mocs2 mt-Co1 Mtf2 Mthfr Mtm1 Muc5b Mybl1 Myo9a Naca Nbn Ncoa3 Ndufs4 Neb Nedd4 Nek7 Neurod2 Neurod4 Neurog2 Nfat5 Nfkb1 Nfkbia Ngf
Ngfr Ninj1 Nipbl Nisch Nkd1 Nkx1-1 Nkx2-2 Nkx2-3 Nlgn3 Nlk Nlrp3 Myc Notch1 Npepps Nppc Npr2 Nr2f2 Nrarp Nras Nrp1 Nrp2 Nsd2 Ntf3 Ntrk2 Oca2
Ocln Odad3 Onecut1 Opa3 Otx1 P3h1 Pah Pappa2 Papss2 Patz1 Pax5 Pax7 Pax8 Pcdh15 Pcgf2 Pcsk1 Pde4d Pdgfa Pdgfb Pdx1 Pdzd8 Peg3 Pex2 Pgap1 Ggt1
Phex Phf2 Phospho1 Phox2a Picalm Pik3c2a Pik3ca Pik3cb Pitpna Pkhd1 Plag1 Plcb1 Plg Plpp7 Plvap Pnliprp2 Pnpla7 Poc1a Pole4 Polr2a Polr3gl Postn Pou3f2 Ppard Pparg
Ppib Prepl Prkaca Prkar1a Pkd1 Pkd2 Prkra Prtg Psmd11 Psmd4 Psme3 Pth1r Pthlh Ptp4a2 Ptpn11 Ptpn2 Ptprs Pts Pura Pmp22 Rab6b Rack1 Rai1 Ranbp1 Ranbp9
Rara Rarb Rarg Rasgrf1 Rassf2 Rassf9 Rbl1 Rbp1 Rcan2 Rec8 Recql4 Rela Reln Rere Ret Rfx2 Rfx3 Rgs10 Rhobtb3 Rnd3 Zfp36 Rnf8 RNR2 Rogdi Rpl27a
Rpl29 Rpl38 Rpl5 Rps6kb1 Rrm2b Rsph9 Runx1 Runx1t1 Ryk Satb1 Scd1 Scn1a Scn1b Scyl1 Sdccag8 Sfn Sgpl1 Sh2b1 Sh3pxd2b Sh3rf2 Shank3 Sharpin Shisa2 Sirt1 Sirt6
Slc10a7 Slc11a2 Slc12a1 Slc12a2 Slc12a5 Slc13a1 Slc17a5 Slc17a7 Slc18a2 Slc19a1 Slc1a2 Slc20a1 Slc22a5 Slc25a12 Slc25a46 Slc26a2 Slc2a4 Slc30a4 Slc30a5 Slc35c1 Slc37a4 Slc39a14 Slc4a1 Slc4a2 Slc4a4
Slc51a Slc6a3 Slc7a7 Smarcad1 Smarcal1 Smoc1 Sms Smtn Snai2 Snap91 Snrpn Snx10 Snx27 Snx5 Socs1 Socs7 Sod2 Son Sox10 Sox13 Sox3 Sp4 Spi1 Spink1 Sppl3
Spr Sprn Spry4 Sqstm1 Stam Stambp Star Stat3 Stim1 Stim2 Stk36 Stra6 Sult4a1 Sumf1 Sv2a Syne1 Syngap1 Synj1 Syt2 Tal2 Tcf12 Tcf20 Tcf3 Tcirg1 Tfap2b
Tfcp2l1 Tg Tgfbi Thra Thrb THUMPD3-AS1 Tial1 Tk2 Tkt Tle4 Tle5 Tlx2 Tmco1 Tmem119 Tmem67 Tmem68 Tmprss6 Tmtc3 Tnfrsf11b Tnfsf11 Tnnt3 Tns3 Tph2 Traf6 Trh
Trib1 Trp53 Trp53bp1 Tshb Tshr Tubb4b Tut4 Twsg1 Ubb Ube3a Ube3b Ubr2 Ugt8a Ulk4 Unc5c Upk2 Usp14 Usp22 Vamp2 Vamp8 Vcp Vdr Vipr1 Blm Wasf1
Wdr11 Wwox Xirp2 Ywhaz Zbtb20 Zc3h12a Zc4h2 Zeb1 Zfp148 Zfp462 Zfp521 Zic1 Zic3 Zmpste24 Zmynd10

Set: Postnatal Growth Retardation MP:0001732
